# MYELOMA PR SUBGROUP UP

Organism: Homo sapiens
Source: SignatureDB (Staudt laboratory)

Genes (49):
ASPM, AURKA, BIRC5, MPC2, BUB1B, CCDC34, CCNB1, CCNB2, CDK1, CENPL, DEPDC1B, DLGAP5, DSCC1, E2F8, EZH2, RUMY4, FANCI, FOXM1, GAGE12F, GAGE12I, GAGE6, GAGE7, PCLAF, KIF14, KPNA2, MAGEA1, MAGEA3, MCM10, NEK2, NUF2, NUSAP1, PRC1, PRR11, RACGAP1, RFC4, RRM2, SKA1, SLC19A1, SPC24, SPC25, TOP2A, TPX2, TRIP13, TSR1, TTK, TYMS, UBE2C, UBE2T, ZWILCH
